dipeptide transmembrane transport
Danio rerio, Gene Ontology annotations

The directed movement of a dipeptide across a membrane by means of some agent such as a transporter or pore. A dipeptide is a combination of two amino acids linked together by a peptide (-CO-NH-) bond.

Identifier: GO:0035442
Synonyms: dipeptide membrane transport
Parent terms: is a oligopeptide transmembrane transport; is a dipeptide transport
Child terms with annotated genes: dipeptide import across plasma membrane (2)
Aspect: biological process
Evidence codes: IEA electronic annotation

Genes annotated directly (1):
- mfsd1 (major facilitator superfamily domain containing 1): involved in, IEA

Further genes annotated to more specific terms (2):
- slc15a2 (solute carrier family 15 member 2)
- slc15a4 (solute carrier family 15 member 4)
